Organism: Homo sapiens
Source: miEAA, miRTarBase mature

microRNAs (6):
hsa-miR-106b-5p, hsa-miR-17-5p, hsa-miR-20a-5p, hsa-miR-20b-5p, hsa-miR-519d-3p, hsa-miR-93-5p

microRNA set: HCP5
